endoderm formation
Xenopus tropicalis, Gene Ontology annotations

The formation of the endoderm during gastrulation.

Identifier: GO:0001706
Parent terms: is a formation of primary germ layer; part of endoderm development
Child terms with annotated genes: endodermal cell differentiation (5)
Aspect: biological process
Evidence codes: IBA biological aspect of ancestor; ISS sequence or structural similarity

Genes annotated directly (1):
- sox7 (SRY-box 7): acts upstream of or within, ISS

Genes annotated directly: involved in, IBA (4):
dusp1 dusp4 dusp5 sox17a

Further genes annotated to more specific terms (5):
- tcf3 (transcription factor 3)
- insm1 (insulinoma associated 1)
- eomes (eomesodermin)
- ctr9 (CTR9 homolog, Paf1/RNA polymerase II complex component)
- col12a1 (collagen, type XII, alpha 1)
